Curated gene-disease associations, Comparative Toxicogenomics Database
Organism: Homo sapiens

LEUKOENCEPHALOPATHY, PROGRESSIVE, WITH OVARIAN FAILURE: AARS2 (OMIM 615889)
LICHTENSTEIN-KNORR SYNDROME: SLC9A1 (OMIM 616291)
LIG4 Syndrome: LIG4 (OMIM 606593)
LINEAR SKIN DEFECTS WITH MULTIPLE CONGENITAL ANOMALIES 2: COX7B (OMIM 300887)
LINEAR SKIN DEFECTS WITH MULTIPLE CONGENITAL ANOMALIES 3: NDUFB11 (OMIM 300952)
LIPODYSTROPHY, FAMILIAL PARTIAL, TYPE 7: CAV1 (OMIM 606721)
LIPOYLTRANSFERASE 1 DEFICIENCY: LIPT1 (OMIM 616299)
LISSENCEPHALY 6 WITH MICROCEPHALY: KATNB1 (OMIM 616212)
LISSENCEPHALY 7 WITH CEREBELLAR HYPOPLASIA: CDK5 (OMIM 616342)
LIVER FAILURE, INFANTILE, TRANSIENT: TRMU (OMIM 613070)
LODDER-MERLA SYNDROME, TYPE 1, WITH IMPAIRED INTELLECTUAL DEVELOPMENT AND CARDIAC ARRHYTHMIA: GNB5 (OMIM 617173)
LODDER-MERLA SYNDROME, TYPE 2, WITH DEVELOPMENTAL DELAY AND WITH OR WITHOUT CARDIAC ARRHYTHMIA: GNB5 (OMIM 617182)
LOEYS-DIETZ SYNDROME 2: TGFBR2 (OMIM 610168)
LONG QT SYNDROME 13: KCNJ5 (OMIM 613485)
LONG QT SYNDROME 14: CALM1 (OMIM 616247)
LONG QT SYNDROME 15: CALM2 (OMIM 616249)
LONG-CHAIN 3-HYDROXYACYL-CoA DEHYDROGENASE DEFICIENCY: HADHA (OMIM 609016)
LUNG DISEASE, IMMUNODEFICIENCY, AND CHROMOSOME BREAKAGE SYNDROME: NSMCE3 (OMIM 617241)
LUSCAN-LUMISH SYNDROME: SETD2 (OMIM 616831)
LYMPHATIC MALFORMATION 3: GJC2 (OMIM 613480)
LYMPHATIC MALFORMATION 4: VEGFC (OMIM 615907)
LYMPHATIC MALFORMATION 6: PIEZO1 (OMIM 616843)
LYMPHATIC MALFORMATION 7: EPHB4 (OMIM 617300)
LYMPHEDEMA, PRIMARY, WITH MYELODYSPLASIA: GATA2 (OMIM 614038)
LYMPHOPROLIFERATIVE SYNDROME 2: CD27 (OMIM 615122)
Lacrimal Apparatus Diseases: IRX5 (PMID 22581230)
Lacrimal Duct Obstruction: IGSF3 (OMIM 149700)
Lacrimoauriculodentodigital syndrome: FGFR2 (OMIM 149730)
Lactase Deficiency, Congenital: LCT (OMIM 223000)
Lactate Dehydrogenase B Deficiency: LDHB (OMIM 614128)
Lactate dehydrogenase deficiency type A: LDHA (OMIM 612933)
Lactic Acidosis, Congenital Infantile, Due To LAD Deficiency: DLD (OMIM 246900)
Lactose Intolerance, Adult Type: MCM6 (OMIM 223100)
Lafora Disease: EPM2A (OMIM 254780)
Lamellar ichthyosis, type 2: ABCA12 (OMIM 601277)
Lamellar ichthyosis, type 3: CYP4F22 (OMIM 604777)
Lameness, Animal: SNCA (PMID 23219665)
Landau-Kleffner Syndrome: GRIN2A (PMID 23933820)
Langer mesomelic dysplasia: SHOX (OMIM 249700)
Langer-Giedion Syndrome: TRPS1 (PMID 11708946)
